Organism: Homo sapiens
Source: ChEA3 tissue library, urinary
Content: genes co-expressed with the factor in samples of this tissue

Co-expressed genes (300):
UBE2Q2P16, H3-7, RP11-195F19.5, RPS10P14, ZNRF2P2, AC010547.9, FAM91A3P, RP11-23J9.7, RAB40A, TSTD3P, ZNF410, INCA1, GS1-259H13.13, RP11-96L14.7, ZCCHC18, SRP54-AS1, RP11-301M17.1, H1-12P, LA16C-306E5.2, PHF24, RP4-777O23.3, GJA9, RP11-113D6.10, SMIM26, YTHDF3,
ENO4, ZNF23, IDSP1, CHSY3, MRPL46, ZNF705EP, WEE2, RP13-33H18.1, PKD1L3, CH17-13I23.3, FAM86HP, SYNJ2BP-COX16, CEP164P1, ANTXRLP1, ZNF705A, FAM86FP, AC092835.2, RTL1, MRPS31P4, REP15, ADAM21, PFN1P3, RPL23AP53, DEFB109D, CTD-2313N18.7,
TRGV1, MIPEPP3, PFN1P6, SUGT1P1, AC023908.1, CCDC192, RP11-407P15.1, RP11-382B18.5, FAM187B2P, H3P4, LRRC77P, LGALS9DP, PIK3R6, RP4-614O4.11, RP11-343C2.9, RP11-505K9.4, PPP1R2P1, SIGLEC22P, CTD-2285G11.1, RP11-193F5.4, BBOF1, TRGV2, RP11-27I1.4, AC016582.2, RP11-266K4.1,
XX-FW81066F1.2, SMURF2P1, TRGV3, ULK4P2, RP11-403I13.9, MRPL35P3, MISFA, OR52H2P, RP5-937E21.8, PGBD4P3, RP11-508N22.9, GLUD1P3, RP11-77K12.5, RP11-402G3.5, BMS1P21, AC213203.1, RP11-236F9.2, RP11-402G3.3, GOLGA8M, AP002884.2, RP11-369J21.13, WASHC2FP, SPTLC1P1, FAM238A, PTCHD3P1,
TAS2R12P, PARP4P3, TEX21P, AC018804.6, DCP1A, AC243587.1, HMGN2P5, ST7, RP11-474N8.9, PFN1P4, TBC1D26, RFPL1, RP11-157L3.6, MYOT, ENPP7P1, CTXN2, OR5BK1P, RP11-403P17.5, RP11-885B4.2, RP11-403F21.4, BMS1P7, RP11-55J15.2, CCL27, RP11-58C22.1, RP11-23J9.6,
CTC-295J13.3, AC090958.5, RP11-211G3.2, RPL23AP1, AC055876.1, TEX12, RP11-322E11.6, RP11-586K12.13, NKAPP1, RP11-123K3.4, STRIP1, GLUD1P2, RP1-302G2.5, RP11-15H20.8, RPS4XP16, PPP1R2, RP11-453E17.3, PARG, AC130709.1, RP11-303G3.6, HMGN2P28, OR52V1P, RP11-84A14.6, BLID, PFN1P8,
RPSAP41, RP11-295P9.13, RP11-506K19.1, HCG27, RP11-697N18.3, LINC00674, RP11-727A23.1, RP11-104G3.2, MBL1P, ADAM20P1, C1QTNF9B, CYP2G1P, VIPR2, RP11-1223D19.2, DEFB109B, AC005779.2, AC007272.3, RP11-119D9.4, RCL1, CR848007.2, RP11-73B2.6, ANG, ZFP90, XXBAC-BPG181B23.6, AC131097.4,
OR5AH1P, RPS10P2, FUT4, GPR79P, HCG22, RP11-274B21.13, TRAJ54, ULK4P1, TPTE2P6, ZNF267, RP3-465N24.5, FGF10, RP11-903H12.5, RP11-795F19.5, BMS1P4, CH17-270A2.2, OR2A1, RP11-81A22.5, ATE1OSP, PGA5, LMO7DN, TPTE2P3, KRTAP5-2, RPS3AP34, RP11-98L12.2,
RNASE3, WASHC2EP, RP11-12A20.11, ZNF57, FAM91A1, PRSS51, SLC30A5, GPR55, RNASE4, CC2D2B, RP11-1277A3.2, AC027682.1, RP11-727A23.8, RSU1P3, FBXL13, HSFY2, RP11-848G14.2, AC093724.2, RP11-89K11.1, RPL23AP34, RP11-340E6.1, RP11-434D12.1, RAB40AL, BTNL10P, DNAAF19,
SPDYE18, TTC23, CCDC180, RP11-404P21.9, RP11-100G15.10, RP11-50E11.2, VPS11, UCHL3, RP4-710L4.2, ZBTB45P1, RPS21P4, RP11-605P22.1, ANKRD18CP, OR7E12P, RP11-119F19.4, IFNWP19, TRBV27, RP1-37E16.12, RPL23AP51, BMS1P12, RP11-213G2.1, GRM5, NKX6-2, OR6E1P, AC004381.8,
ZNF512, AGAP10P, RP11-244K5.6, RP3-511B24.5, C3orf86P, RP11-262H14.11, UBXN8, RP11-472I20.5, INHCAP, TDH, CYP4F25P, YPEL4, GCSHP3, E2F4, GLUD1P6, CHRM1, TRGV5, CCDC196, HMGN2P27, RP11-763B22.3, IFITM4P, ZPR1P1, C14orf180, RP11-756A22.7, AGAP13P,
CWC15, ANKRD62P1, RP11-214K3.25, EIF4ENIF1, KLRA1P, ZBTB32, MICE, AC144568.4, RP11-212D3.2, RP11-529I21.2, OR7E47P, TRIM26BP, DEFB109A, RNASE2, OR3A3, OR51K1P, CTD-2666L21.1, PARGP1, OR2C3, SRA1, NR2E3, NOS2, RAB3A, RP11-145E5.5, TSLP

Transcription factor: HDX (highly divergent homeobox)
